Chlamydotis macqueenii: curated Gene Ontology annotations
Source: UniProt-GOA
Evidence codes: ISS sequence or structural similarity

DNA binding, bending (molecular function, GO:0008301)
- N324_02640 (High mobility group protein B3): enables, ISS
- N324_01577 (High mobility group protein B2): enables, ISS
- N324_03004 (HMG box domain-containing protein): enables, ISS

DNA-binding transcription factor binding (molecular function, GO:0140297)
- N324_05840 (c-SKI SMAD4-binding domain-containing protein): enables, ISS

G protein-coupled receptor activity (molecular function, GO:0004930)
- N324_11859 (G-protein coupled receptors family 1 profile domain-containing protein): enables, ISS

all-trans-retinyl-ester hydrolase, 11-cis retinol forming activity (molecular function, GO:0052885)
- N324_12187 (Retinoid isomerohydrolase): enables, ISS

bubble DNA binding (molecular function, GO:0000405)
- N324_03004: enables, ISS

calcium ion binding (molecular function, GO:0005509)
- N324_07706 (Troponin C, slow skeletal and cardiac muscles): enables, ISS

cardiolipin binding (molecular function, GO:1901612)
- N324_12187: enables, ISS

choline O-acetyltransferase activity (molecular function, GO:0004102)
- N324_03265 (Choline O-acetyltransferase): enables, ISS

cis-regulatory region sequence-specific DNA binding (molecular function, GO:0000987)
- N324_01577: enables, ISS

core promoter sequence-specific DNA binding (molecular function, GO:0001046)
- N324_11361 (Aryl hydrocarbon receptor repressor): enables, ISS

four-way junction DNA binding (molecular function, GO:0000400)
- N324_02640: enables, ISS
- N324_01577: enables, ISS
- N324_03004: enables, ISS

nuclear receptor activity (molecular function, GO:0004879)
- N324_01486 (Aryl hydrocarbon receptor): enables, ISS

peptide hormone binding (molecular function, GO:0017046)
- N324_11859: enables, ISS

phosphatidylcholine binding (molecular function, GO:0031210)
- N324_12187: enables, ISS

phosphatidylserine binding (molecular function, GO:0001786)
- N324_12187: enables, ISS

protein domain specific binding (molecular function, GO:0019904)
- N324_05840: enables, ISS

protein heterodimerization activity (molecular function, GO:0046982)
- N324_11361: enables, ISS

protein homodimerization activity (molecular function, GO:0042803)
- N324_05840: enables, ISS

sequence-specific DNA binding (molecular function, GO:0043565)
- N324_05840: enables, ISS

supercoiled DNA binding (molecular function, GO:0097100)
- N324_03004: enables, ISS

transcription corepressor activity (molecular function, GO:0003714)
- N324_05399 (Histone deacetylase 3): enables, ISS

transmembrane signaling receptor activity (molecular function, GO:0004888)
- N324_11859: enables, ISS

vinculin binding (molecular function, GO:0017166)
- N324_08270 (Paxillin): enables, ISS

axon (cellular component, GO:0030424)
- N324_00661 (Neuronal acetylcholine receptor subunit alpha-7): located in, ISS (part of midbrain; part of diencephalic nucleus; part of neuropil)

brush border (cellular component, GO:0005903)
- N324_08747 (Vinculin): located in, ISS

cell body (cellular component, GO:0044297)
- N324_07757 (Actin, aortic smooth muscle): located in, ISS (part of mesenchymal stem cell)

cell leading edge (cellular component, GO:0031252)
- N324_02071 (Cysteine and glycine-rich protein 1): located in, ISS

chromatin (cellular component, GO:0000785)
- N324_01577: located in, ISS

cytoplasm (cellular component, GO:0005737)
- N324_00661: located in, ISS (part of midbrain; part of diencephalic nucleus; part of neuropil)
- N324_02071: located in, ISS
- N324_01577: located in, ISS
- N324_07757: located in, ISS (part of mesenchymal stem cell)
- N324_01486: located in, ISS
- N324_00363 (Histidine kinase/HSP90-like ATPase domain-containing protein): located in, ISS

dendrite (cellular component, GO:0030425)
- N324_00661: located in, ISS (part of midbrain; part of diencephalic nucleus; part of neuropil)

extracellular region (cellular component, GO:0005576)
- N324_12496 (Thyroglobulin type-1 domain-containing protein): located in, ISS
- N324_00925 (Growth/differentiation factor 8): located in, ISS
- N324_12191 (Prolactin): located in, ISS
- N324_01577: located in, ISS

filopodium (cellular component, GO:0030175)
- N324_07757: located in, ISS (part of mesenchymal stem cell)

focal adhesion (cellular component, GO:0005925)
- N324_08270: located in, ISS
- N324_02071: located in, ISS

inner dense plaque of desmosome (cellular component, GO:0090637)
- N324_08747: located in, ISS

lamellipodium (cellular component, GO:0030027)
- N324_07757: located in, ISS (part of mesenchymal stem cell)

membrane (cellular component, GO:0016020)
- N324_12187: located in, ISS

nucleus (cellular component, GO:0005634)
- N324_05840: located in, ISS
- N324_10164 (Actin-related protein 6): located in, ISS
- N324_01577: located in, ISS
- N324_06646 (Prospero domain-containing protein): located in, ISS
- N324_01486: located in, ISS
- N324_00363: located in, ISS

outer dense plaque of desmosome (cellular component, GO:0090636)
- N324_08747: located in, ISS

perikaryon (cellular component, GO:0043204)
- N324_00661: located in, ISS (part of midbrain; part of diencephalic nucleus; part of neuropil)

plasma membrane (cellular component, GO:0005886)
- N324_09130 (Protein kinase C alpha type): located in, ISS
- N324_08747: located in, ISS
- N324_08270: located in, ISS
- N324_11859: located in, ISS

stress fiber (cellular component, GO:0001725)
- N324_08270: located in, ISS
- N324_02071: located in, ISS

terminal web (cellular component, GO:1990357)
- N324_08747: located in, ISS

transcription regulator complex (cellular component, GO:0005667)
- N324_05840: part of, ISS
- N324_11361: part of, ISS

zonula adherens (cellular component, GO:0005915)
- N324_08747: located in, ISS

DNA geometric change (biological process, GO:0032392)
- N324_02640: involved in, ISS
- N324_01577: involved in, ISS
- N324_03004: involved in, ISS

calcium-mediated signaling (biological process, GO:0019722)
- N324_11859: involved in, ISS

defense response to Gram-negative bacterium (biological process, GO:0050829)
- N324_01577: involved in, ISS

defense response to Gram-positive bacterium (biological process, GO:0050830)
- N324_01577: involved in, ISS

inflammatory response to antigenic stimulus (biological process, GO:0002437)
- N324_01577: involved in, ISS

mRNA stabilization (biological process, GO:0048255)
- N324_10589 (Glucagon / GIP / secretin / VIP family domain-containing protein): involved in, ISS

mesenchyme migration (biological process, GO:0090131)
- N324_07757: involved in, ISS

muscle cell proliferation (biological process, GO:0033002)
- N324_00925: involved in, ISS

negative regulation of DNA-templated transcription (biological process, GO:0045892)
- N324_05840: involved in, ISS
- N324_11361: involved in, ISS

negative regulation of appetite (biological process, GO:0032099)
- N324_12917 (Glucagon / GIP / secretin / VIP family domain-containing protein): involved in, ISS

negative regulation of gene expression (biological process, GO:0010629)
- N324_01577: involved in, ISS
- N324_11787 (Hepatocyte growth factor): involved in, ISS (occurs in skeletal muscle satellite cell); involved in, ISS

negative regulation of myoblast proliferation (biological process, GO:2000818)
- N324_00925: involved in, ISS

negative regulation of satellite cell differentiation (biological process, GO:1902725)
- N324_00925: involved in, ISS
- N324_11787: involved in, ISS
- N324_07292 (Glypican-1): involved in, ISS

negative regulation of skeletal muscle satellite cell proliferation (biological process, GO:1902723)
- N324_00925: involved in, ISS
- N324_07292: involved in, ISS

positive regulation of DNA-templated transcription (biological process, GO:0045893)
- N324_01486: involved in, ISS

positive regulation of gene expression (biological process, GO:0010628)
- N324_01577: involved in, ISS
- N324_11787: involved in, ISS (occurs in skeletal muscle satellite cell); involved in, ISS
- N324_07757: involved in, ISS (has input UniProtKB:E1C3A6)

positive regulation of protein phosphorylation (biological process, GO:0001934)
- N324_11787: involved in, ISS (occurs in skeletal muscle satellite cell)

positive regulation of skeletal muscle satellite cell differentiation (biological process, GO:1902726)
- N324_07292: involved in, ISS

positive regulation of skeletal muscle satellite cell proliferation (biological process, GO:1902724)
- N324_11787: involved in, ISS
- N324_07292: involved in, ISS

prolactin secretion (biological process, GO:0070459)
- N324_10589: involved in, ISS

regulation of neurogenesis (biological process, GO:0050767)
- N324_01577: involved in, ISS

regulation of stem cell proliferation (biological process, GO:0072091)
- N324_01577: involved in, ISS

response to antibiotic (biological process, GO:0046677)
- N324_00363: involved in, ISS

response to cold (biological process, GO:0009409)
- N324_00363: involved in, ISS

response to growth hormone (biological process, GO:0060416)
- N324_03265: involved in, ISS (occurs in cholinergic neuron; occurs in spinal cord)

response to heat (biological process, GO:0009408)
- N324_00363: involved in, ISS

response to lipopolysaccharide (biological process, GO:0032496)
- N324_01577: involved in, ISS

response to xenobiotic stimulus (biological process, GO:0009410)
- N324_01486: involved in, ISS

skeletal muscle satellite cell migration (biological process, GO:1902766)
- N324_03728 (Rho-related GTP-binding protein RhoC): involved in, ISS

wound healing, spreading of cells (biological process, GO:0044319)
- N324_03728: involved in, ISS
